Relations of Homo sapiens FOXF1 in curated interaction databases, through Pathway Commons

FOXF1 interacts with APLNR (BioGRID) [PMID 33961781]; AURKA (BioGRID) [PMID 28218735]; CPA5 (BioGRID) [PMID 33961781]; CPS1 (IntAct/BioGRID) [PMID 25609649]; DKK3 (BioGRID) [PMID 33961781]; FANCM (BioGRID) [PMID 26625197]; FBLN5 (BioGRID) [PMID 33961781]; FLNC (IntAct/BioGRID) [PMID 25609649]; FOXF2 (BioGRID) [PMID 33961781]; FOXP1 (BioGRID) [PMID 33961781]; FUBP3 (IntAct/BioGRID) [PMID 25609649]; GAPVD1 (IntAct/BioGRID) [PMID 25609649]; HNRNPCL2 (BioGRID) [PMID 33961781]; HOXB13 (IntAct/BioGRID) [PMID 25609649]; HOXB9 (IntAct/BioGRID) [PMID 25609649]; HOXD13 (IntAct/BioGRID) [PMID 25609649]; ICAM1 (IntAct/BioGRID) [PMID 28514442, 33961781]; IFNA1 (IntAct) [PMID 33179750]; IFNA13 (IntAct) [PMID 33179750]; KHSRP (IntAct/BioGRID) [PMID 25609649]; LRP1 (BioGRID) [PMID 33961781]; MAGEA8 (BioGRID) [PMID 33961781]; PAX5 (BioGRID) [PMID 33961781]; PPP2R5D (BioGRID) [PMID 33961781]; PRG2 (IntAct/BioGRID) [PMID 28514442, 33961781].
FOXF1 interacts with PRNP (BioGRID) [PMID 36543142]; PRSS50 (BioGRID) [PMID 26186194, 33961781]; PUSL1 (IntAct/BioGRID) [PMID 25609649]; RAD54L2 (BioGRID) [PMID 33961781]; SATB1 (IntAct/BioGRID) [PMID 25609649]; SATB2 (IntAct/BioGRID) [PMID 25609649, 33961781]; SDF4 (BioGRID) [PMID 26186194, 33961781]; STRBP (IntAct/BioGRID) [PMID 25609649]; ZBTB38 (BioGRID) [PMID 29490077].